Gene set: PTEN Regulation
Species: Homo sapiens
Database: Harmonizome dataset Reactome Pathways 2024
Link: https://reactome.org/PathwayBrowser/#/R-HSA-6807070
Set type: pathway
Association: protein-pathway associations from curated pathways
Measurement: association by literature curation

Genes (128):
- MLST8 (MTOR associated protein MLST8)
- PSMD7 (proteasome 26S subunit, non-ATPase 7)
- CBX6 (chromobox 6)
- REST (RE1 silencing transcription factor)
- SEM1 (SEM1 26S proteasome subunit)
- USP13 (ubiquitin specific peptidase 13)
- CNOT6L (CCR4-NOT transcription complex subunit 6 like)
- RNF2 (ring finger protein 2)
- UBA52 (ubiquitin A-52 residue ribosomal protein fusion product 1)
- PSMD6 (proteasome 26S subunit, non-ATPase 6)
- MECOM (MDS1 and EVI1 complex locus)
- SNAI1 (snail family transcriptional repressor 1)
- HDAC7 (histone deacetylase 7)
- UBB (ubiquitin B)
- NEDD4 (NEDD4 E3 ubiquitin protein ligase)
- SUZ12 (SUZ12 polycomb repressive complex 2 subunit)
- MTA1 (metastasis associated 1)
- CSNK2B (casein kinase 2 beta)
- PSMD14 (proteasome 26S subunit, non-ATPase 14)
- JUN (Jun proto-oncogene, AP-1 transcription factor subunit)
- GATAD2B (GATA zinc finger domain containing 2B)
- AGO4 (argonaute RISC component 4)
- TNKS2 (tankyrase 2)
- TNRC6B (trinucleotide repeat containing adaptor 6B)
- MOV10 (Mov10 RNA helicase)
- CBX8 (chromobox 8)
- RPS27A (ribosomal protein S27a)
- PSMC1 (proteasome 26S subunit, ATPase 1)
- EGR1 (early growth response 1)
- RING1 (ring finger protein 1)
- PSMA1 (proteasome 20S subunit alpha 1)
- AGO2 (argonaute RISC catalytic component 2)
- LAMTOR2 (late endosomal/lysosomal adaptor, MAPK and MTOR activator 2)
- BMI1 (BMI1 proto-oncogene, polycomb ring finger)
- PREX2 (phosphatidylinositol-3,4,5-trisphosphate dependent Rac exchange factor 2)
- RRAGC (Ras related GTP binding C)
- TP53 (tumor protein p53)
- PHC1 (polyhomeotic homolog 1)
- PSMA3 (proteasome 20S subunit alpha 3)
- PSMB2 (proteasome 20S subunit beta 2)
- RPTOR (regulatory associated protein of MTOR complex 1)
- PML (PML nuclear body scaffold)
- PSMD1 (proteasome 26S subunit, non-ATPase 1)
- PSMD8 (proteasome 26S subunit, non-ATPase 8)
- PSMC5 (proteasome 26S subunit, ATPase 5)
- PSMA6 (proteasome 20S subunit alpha 6)
- PSMD11 (proteasome 26S subunit, non-ATPase 11)
- PTEN (phosphatase and tensin homolog)
- MAPK3 (mitogen-activated protein kinase 3)
- ADRM1 (ADRM1 26S proteasome ubiquitin receptor)
- AKT2 (AKT serine/threonine kinase 2)
- PSMD13 (proteasome 26S subunit, non-ATPase 13)
- RBBP7 (RB binding protein 7, chromatin remodeling factor)
- RRAGB (Ras related GTP binding B)
- TRIM27 (tripartite motif containing 27)
- STUB1 (STIP1 homology and U-box containing protein 1)
- ATN1 (atrophin 1)
- PSMA5 (proteasome 20S subunit alpha 5)
- USP7 (ubiquitin specific peptidase 7)
- PSMD12 (proteasome 26S subunit, non-ATPase 12)
- LAMTOR3 (late endosomal/lysosomal adaptor, MAPK and MTOR activator 3)
- TNRC6A (trinucleotide repeat containing adaptor 6A)
- SALL4 (spalt like transcription factor 4)
- AKT1 (AKT serine/threonine kinase 1)
- TNKS (tankyrase)
- PSMA7 (proteasome 20S subunit alpha 7)
- CHD4 (chromodomain helicase DNA binding protein 4)
- VAPA (VAMP associated protein A)
- RBBP4 (RB binding protein 4, chromatin remodeling factor)
- FRK (fyn related Src family tyrosine kinase)
- RRAGD (Ras related GTP binding D)
- PSMC4 (proteasome 26S subunit, ATPase 4)
- PSMB3 (proteasome 20S subunit beta 3)
- PSMD2 (proteasome 26S subunit ubiquitin receptor, non-ATPase 2)
- AGO1 (argonaute RISC component 1)
- RHEB (Ras homolog, mTORC1 binding)
- HDAC3 (histone deacetylase 3)
- NR2E1 (nuclear receptor subfamily 2 group E member 1)
- TNRC6C (trinucleotide repeat containing adaptor 6C)
- HDAC2 (histone deacetylase 2)
- HDAC1 (histone deacetylase 1)
- PSMC6 (proteasome 26S subunit, ATPase 6)
- RCOR1 (REST corepressor 1)
- ATF2 (activating transcription factor 2)
- MTA2 (metastasis associated 1 family member 2)
- MBD3 (methyl-CpG binding domain protein 3)
- AGO3 (argonaute RISC catalytic component 3)
- LAMTOR4 (late endosomal/lysosomal adaptor, MAPK and MTOR activator 4)
- UBC (ubiquitin C)
- SLC38A9 (solute carrier family 38 member 9)
- PSMA2 (proteasome 20S subunit alpha 2)
- PSMC2 (proteasome 26S subunit, ATPase 2)
- PHC2 (polyhomeotic homolog 2)
- OTUD3 (OTU deubiquitinase 3)
- AKT3 (AKT serine/threonine kinase 3)
- SCMH1 (Scm polycomb group protein homolog 1)
- MTOR (mechanistic target of rapamycin kinase)
- WWP2 (WW domain containing E3 ubiquitin protein ligase 2)
- SNAI2 (snail family transcriptional repressor 2)
- PSMD3 (proteasome 26S subunit, non-ATPase 3)
- CBX4 (chromobox 4)
- MTA3 (metastasis associated 1 family member 3)
- CSNK2A1 (casein kinase 2 alpha 1)
- XIAP (X-linked inhibitor of apoptosis)
- PSMB1 (proteasome 20S subunit beta 1)
- HDAC5 (histone deacetylase 5)
- PSMB6 (proteasome 20S subunit beta 6)
- EZH2 (enhancer of zeste 2 polycomb repressive complex 2 subunit)
- PSMB7 (proteasome 20S subunit beta 7)
- CSNK2A2 (casein kinase 2 alpha 2)
- PSMA4 (proteasome 20S subunit alpha 4)
- MAF1 (MAF1 negative regulator of RNA polymerase III)
- MAPK1 (mitogen-activated protein kinase 1)
- PPARG (peroxisome proliferator activated receptor gamma)
- RNF146 (ring finger protein 146)
- PHC3 (polyhomeotic homolog 3)
- RRAGA (Ras related GTP binding A)
- PSMB5 (proteasome 20S subunit beta 5)
- PSMC3 (proteasome 26S subunit, ATPase 3)
- LAMTOR1 (late endosomal/lysosomal adaptor, MAPK and MTOR activator 1)
- CBX2 (chromobox 2)
- LAMTOR5 (late endosomal/lysosomal adaptor, MAPK and MTOR activator 5)
- CHD3 (chromodomain helicase DNA binding protein 3)
- EED (embryonic ectoderm development)
- KDM1A (lysine demethylase 1A)
- GATAD2A (GATA zinc finger domain containing 2A)
- PSMB4 (proteasome 20S subunit beta 4)
- MKRN1 (makorin ring finger protein 1)
